PDE3B signalling
Rattus norvegicus, Reactome, Enrichment Map gene sets

Identifier: R-RNO-165160.1
Note: members projected from human orthologs

Genes (1):
Pde3b
